Organism: Bos taurus
Source: Gene Ontology annotations
Aspect: molecular function
Evidence codes: IEA electronic annotation

Genes annotated directly (3):
- NXN (nucleoredoxin): enables, IEA
- TXNDC17 (thioredoxin domain containing 17): enables, IEA
- PGK1 (phosphoglycerate kinase 1): enables, IEA

Further genes annotated to more specific terms (4):
- TXNRD1
- SELENOT (selenoprotein T)
- TXNRD3
- TXNRD2

GO term: protein-disulfide reductase [NAD(P)H] activity
Catalysis of the reaction: protein-dithiol + NAD(P)+ = protein-disulfide + NAD(P)H + H+.
Identifier: GO:0047134
Synonyms: protein disulfide reductase (NAD(P)H) activity; protein-disulfide reductase (NAD(P)) activity
Parent terms: is a protein-disulfide reductase activity; is a oxidoreductase activity, acting on a sulfur group of donors, NAD(P) as acceptor
Child terms with annotated genes: thioredoxin-disulfide reductase (NADPH) activity (5)
